# PAX7 (paired box 7)

Organism: Homo sapiens
Source: ChEA3 tissue library, circulatory
Content: genes co-expressed with the factor in samples of this tissue

Co-expressed genes (300):
FGF4, RP11-529P9.1, OR6B2, OR1G1, FAM90A27P, SLC6A19, IGHV1OR21-1, VN1R4, SLC6A18, MRM3P1, OR2Y1, KRTAP10-4, CST9, MAS1LP2, TAAR5, CATSPER4, CPXCR1, OR4K13, LRRC30, KIR3DL3, OR2T5, AC011513.3, CNOT4P1, OR5AR1, OR2T3,
KRT76, OR9I2P, OR2T29, PADI6, KIR2DL1, RP11-1H8.6, TRAV7, TRBV25OR9-2, GJB1, KRTAP20-4, OR2T34, TPRX1P1, OR51A4, OR51G1, CXorf66, KRTAP6-3, TRAV25, PLSCR5, OR5BS1, IFNA14, RP11-3M1.3, TLR12P, CYCTP, DNM1P49, HMHB1,
IFNA10, KRTAP9-8, OR7D4, REG3G, RP1-281E18.1, RP11-168J5.2, RP11-408E5.4, RP11-51L5.7, RP11-805L22.1, SOCS2P1, TRIM77BP, ZCCHC13, OR10G1P, CRYGB, CHMP1AP1, RP11-513D4.3, KRTAP19-3, KRTAP4-4, OR4A11P, OR8B8, IQCF5, GLYCAM1, RP11-1166P10.8, SNX3P1Y, OR5A1,
VN1R40P, OR51A7, OR52E2, RP11-88L20.1, AC007908.1, OR7G3, SPPL2C, OR56A1, SETD6P1, OR3A5P, OR51S1, EIF4E1B, RP11-521F1.1, HNRNPMP2, TEKTL1, OR13H1, ISX, DEFB118, ZNRF4, FEZF1, ATOH1, NXF2, CRYGC, S100A7P3, OR4K17,
OR5J2, OR5D18, MTCYBP27, OR4D9, RP11-583F24.4, OR4X1, OR10D3, OR8B4, OR4H12P, HTR1A, OR1M1, OR4K14, RP1-81D8.5, KIF2B, MSGN1, OR8K5, COL6A5, OR4S2, PRAMEF31P, KCNK16, FAM181A, FAM30B, RP11-216M21.9, PRM2, TCP11X1,
DEFB126, IGHV3OR16-11, RP1-300I2.3, RP11-235G24.2, RP11-2P2.1, RPS17P11, TSPY6P, KRTAP24-1, KRT33A, OR4B1, KRTAP10-8, KRTAP10-2, LRIT1, UBE2Q2P9, OR4D6, SPMIP7, ACTRT2, TM4SF5, RPS27P12, RP11-61D1.3, PSKH2, TRIM42, RP1-200G19.1, NEUROG3, POM121L12,
BPIFB2, MRGPRG, RP11-893G17.4, MTND1P35, CCT8L2, RP11-293B20.2, NANOGP2, AC104451.2, IGHV3OR16-15, RP11-480G7.3, APOOP2, OR4S1, OR52A1, OR13A1, ANHX, TFDP3, NKX6-3, OLIG3, HMGN1P9, MUC22, HOXD12, OR10J5, KRT71, KLK12, KRT85,
SPATA31A3, OR5AU1, OR14A2, FRG2EP, KIR2DL3, CLDN25, RP11-25D10.1, OR10H5, FAM236A, SNX33P1, ZNF648, PLA2G2F, KRTAP16-1, LCE2D, LPA, MRGPRX1, OR11G2, ZNF971P, REG1B, NEK2P2, RP11-1033H12.3, PITPNM3, OR6C6, RFX6, DUX4L18,
FCN2, MORC1, FAM47A, OR6B1, LMX1A, OR4L1, CBY2, MAS1L, INS, OR6J1, F9, OR5V1, RP11-747E23.1, AVPR1B, RETNLB, OPALIN, NLRP4, AGXT2, SERPINI2, PRSS3P3, OR10G8, CYP2A7P1, GLYATL3, SLC22A24, RP11-718L23.1,
CDX4, OR8G1, RNF17, RP11-433A19.2, ENPP7, CYCSP33, TFAMP2, TRIM77, GRXCR1, AC004899.3, EVPLL, ADAMTS20, OR9A4, MAPKAPK5P1, OR6V1, AC114776.1, OR2G3, ALPI, GC, TRAV1-1, DEFB119, AKAP4, RPL7AP23, ADGRA1, OR52E4,
RP11-552J9.12, LINC02572, EDN3, SLC6A3, OR4D10, LGALS16, RP11-1112G13.3, TBATA, RP5-859I17.3, PDYN, AC009961.5, LRRC52, HAUS1P3, TGIF2LX, SLC22A12, PGLYRP3, OR51D1, RUFY4, OR13C2, RP11-1137G4.4, MTND4P31, SSX6P, GPR31, CFAP65, ALOX15P2,
MS4A18, RP11-206P5.2, AC074033.1, RP11-583F24.7, GAB4, LCN8, OR10P1, WFDC10A, TGM6, DSCR4, LRFN2, LL0XNC01-37G1.2, CYP11B1, TEX28, OR10J6P, HTR3D, RP11-572C15.3, RNASE9, OR4M1, MBL2, NEUROG1, SUMO2P16, TMEM247, DEFB125, RP13-146A14.1
